TEAD1 (TEA domain transcription factor 1)
Homo sapiens, ChEA3 tissue library, ovary

Content: genes co-expressed with the factor in samples of this tissue

Co-expressed genes (300):
CLIC4, CNOT1, PRPF8, RHOBTB3, BUB1, PICALM, PTPN11, TASOR2, SYNCRIP, LIMA1, CKAP5, CRY1, UBE2J1, FUBP3, CDK2, PAFAH1B1, NUP153, LARP4, GSK3B, EIF4G2, NCAPG2, HNRNPR, ZFP91, ATXN1L, UBE2G1,
GKN1, GTF3C4, AP1G1, ABCE1, MPRIP, TMEM263, CTPS1, RIC1, UTP20, SEPTIN10, ATP2A2, DESI2, LY6K, SCYL2, BTBD1, SCRN1, OTUD4, CAPRIN1, PRDM13, ADARB1, MED14, FAR1, RAD18, TPX2, RANBP9,
AGFG1, CDC7, RNMT, AMOTL2, GALC, HAUS6, ASXL2, NEMP1, RPL41P2, FBXO28, PPME1, PRC1, PIK3CB, NAA50, MED13, PRKDC, CS, RPA1, VN1R82P, RAB3GAP1, NKX2-1, TMPO, ATP13A3, CATSPERZ, PIP5K1A,
IPO7, GS1-184P14.2, PM20D2, PPP1CC, ZKSCAN8, MTX3, TMEM185B, G3BP1, FAM168B, MYO1C, ZNF714, CCNA2, DUXAP8, SHCBP1, RP11-34P1.2, HSPB2, COCH, SMIM13, WNK1, NETO2, EZH2, COX6A1P2, RAP1GAP2, SRSF1, GSPT1,
KIF23, KPNB1, SEMA3D, GNAQ, LA16C-349E11.1, RP11-82H13.2, SUZ12, OXSR1, SLC25A3, GABRA5, OTOP2, PSME3, RPL36AP15, NUDT21, ZC3H7A, EGLN1, C9orf40, TRIM58, ELOVL2, PSG9, NEFHP1, DIAPH3, IL18, CSNK2A1, RAB23,
TTK, TRIP12, TMOD3, AHCTF1, SUPT16H, AP000936.1, EXOC5, SFTA3, AFAP1, PIK3R4, DNAJC13, RASAL2, OXTR, FBXW11, CDV3, OR2T8, MCTS2, NUP205, XAGE1B, RIMOC1, RACGAP1, CLIC4P3, PARVA, NLRP10, AJUBA,
MTPN, RNF145, TP53BP2, SEPTIN11, CCNT1, KIF11, FABP5P7, BCL2L2-PABPN1, SLC7A6, SRP9P1, IPO11, DDX18, PTP4A1, ERBIN, MCAM, WDR26, ARHGAP11A, TRIM44, ANO6, ATP11B, LARP1, OPA1, UBXN7, FEZ2, ACTR2,
ASXL1, MYBL1, CHML, UBQLN1, MICOS10P3, KTN1, MED1, CDC27, PRPS1, EIF4G3, LUZP1, SNRNP48, DBF4, HNRNPUL1, PPP2CA, DHX40, SKIC3, SSTR5, DHFR, ATAD2, PALS1, PATL1, EXO1, AFF4, PIGW,
PRRC2A, PAK2, RP11-420K14.3, PRDM4, ANTXR1, AP3M1, DLGAP5, QKI, POGLUT3, EGFR, DDIAS, MEIOC, SMG8, IQGAP1, TRAM2, RP11-561N12.6, WAPL, NUSAP1, ANLN, MCM4, TOPBP1, FDX1P1, BTAF1, DDX21, SELENOI,
CFL2, METTL4, MLEC, HSPA13, BUB1B, DPP8, GNGT2, CALU, FANCI, NAA15, TCP11, NEFH, TTBK2, NIPA2, HDLBP, RHEB, CDKN2A, CORO1C, TIMP2, KHDRBS1, MOB1B, INO80, KIF20A, BARHL2, TSR1,
RPL23AP97, AC114776.1, PSMA2P3, LSM12P1, FKTN, RNGTT, SASS6, CSGALNACT2, RP11-835E18.4, CANX, SSR4P1, RBAK, SOX1, SPTAN1, SLC38A1, DDX46, PRR11, ARCN1, SLMAP, USP38, CDC42BPA, EXT1, SLAIN2, CUL3, RPL7AP10,
DYNC1LI2, USP14, FOXM1, RBMS1, DDX1, HMG20A, PXN, CIT, PTK2, VN1R81P, ACTN1, FBXO5, ASAP1, GDI2, STIL, EIF4G1, REV1, BAG2, MTOR, RBMS2, PTPRM, UNG, FHL2, SOCS4, ZYX
